Organism: Canis lupus familiaris
Source: Gene Ontology annotations
Aspect: cellular component
Evidence codes: IBA biological aspect of ancestor; IEA electronic annotation

Genes annotated directly (2):
- ANKS1B (ankyrin repeat and sterile alpha motif domain containing 1B): is active in, IBA
- C9orf72 (C9orf72-SMCR8 complex subunit): is active in, IBA; IEA

Genes annotated directly: is active in, IEA (9):
FBXO45, HTT, LRRK2, PRKCB, PRKCG, SENP7, SH3GL2, SUMO3, USP14

GO term: presynaptic cytosol
The region of the cytosol consisting of all cytosol that is part of the presynapse.
Identifier: GO:0099523
Parent terms: is a cytosol; part of presynapse
